# tagatose-bisphosphate aldolase activity

Organism: Escherichia coli K-12
Source: Gene Ontology annotations
Aspect: molecular function
Evidence codes: IBA biological aspect of ancestor; IDA direct assay; IEA electronic annotation; IMP mutant phenotype; NAS non-traceable author statement

Catalysis of the reaction: D-tagatose 1,6-diphosphate = D-glyceraldehyde 3-phosphate + glycerone phosphate.

Genes annotated directly (3):
- kbaY (tagatose-1,6-bisphosphate aldolase 1): enables, IDA PMID:10712619; IMP PMID:11976750; IEA; IBA
- gatY (tagatose-1,6-bisphosphate aldolase 2): enables, IDA PMID:11976750; IDA PMID:8955298; IEA; IBA
- ydjI (L-glycero-L-galacto-octuluronate-1-phosphate aldolase): enables, IBA

Complexes and other annotated entities (2):
- KbaYZ tagatose-1,6-bisphosphate aldolase complex: enables, NAS PMID:11976750
- GatYZ tagatose-1,6-bisphosphate aldolase complex: enables, NAS PMID:11976750

Identifier: GO:0009025
Synonyms: D-tagatose-1,6-bisphosphate triosephosphate lyase activity; tagatose-1,6-bisphosphate aldolase 1
Parent terms: is a aldehyde-lyase activity
